# Exc L2-3 RORB CCDC68, allen brain

Organism: Homo sapiens
Source: Human Reference Atlas ASCT+B tables
Organ: allen brain
References: Bakken, Trygve E et al. 2021. “Comparative Cellular Analysis of Motor Cortex in Human, Marmoset and Mouse.” Nature 598 (7879): 111–19. https://doi.org/10.1038/s41586-021-03465-8.; https://doi.org/10.1038/s41586-021-03465-8

Gene markers (3):
COBLL1, PRSS12, COL5A2

Located in: Primary motor cortex
